activation of mapkkk activity
Homo sapiens, Harmonizome dataset GO Biological Process Annotations

Any process that initiates the activity of the inactive enzyme MAP kinase kinase kinase (MAPKKK). (Gene Ontology, GO_0000185)

Link: http://amigo.geneontology.org/amigo/term/GO:0000185
Set type: biological process
Association: gene-biological process associations from curated gene annotations
Measurement: association by literature curation

Genes (9):
DAB2IP GADD45A GADD45B GADD45G GRM5 MAP4K1 TAB1 TNF TRAF7
